# rno-miR-201-3p

Organism: Rattus norvegicus
Source: miRDB v6.0
Method: targets predicted by MirTarget, scored from 50 to 100; a score above 80 is most likely real

Predicted targets, score 80 to 90 (36):
Ubxn2a, Cdc26, Fgfr2, Stard4, Uox, Bcas3, Acp5, Tent4b, Rimoc1, Zfp609, Vps52, Wwp1, Tsbp1, Ifitm1, Atoh8, R3hdm1, Hnrnpl, Med20, Mesd, Col9a2, Tmx2, Myef2, Xpo4, Vav3, Myf5,
Brk1, Cpsf6, Shoc2, Fyttd1, Osbpl11, Rnls, Ube2g1, Synj2bp, Dym, Eif2ak2, Gpr61

Predicted targets, score 90 to 100 (18):
Akr1d1, Calm1, Ccn3, Cyb5r2, Dctn1, Hnrnpk, Mark1, Myrf, Nr3c1, Pcbp2, Pik3ca, Plpp6, Ptbp2, Sdhd, Srsf3, Tktl1, Tmem60, Zkscan1
